Organism: Rattus norvegicus
Source: Rat Genome Database disease ontology annotations
Evidence codes: ISO sequence orthology

Genes annotated directly (1):
- Mafb (MAF bZIP transcription factor B): ISO from OMIM; ISO from ClinVar PMID:22387013

Disease: Duane retraction syndrome 3
A Duane retraction syndrome that has material basis in heterozygous mutation in the MAFB gene on chromosome 20q12.
Identifier: DOID:0061029
Synonyms: Duane retraction syndrome 3 with or without deafness; Duane retraction syndrome type 3; Duane syndrome type 3; DURS3
Parent terms: is a autosomal dominant disease; is a Duane retraction syndrome
